Set: gap
Organism: Homo sapiens
Source: Harmonizome dataset GeneRIF Biological Term Annotations
Set type: biological term
Association: gene-biological term associations from literature-supported statements describing functions of genes
Measurement: association by literature curation

Genes (142):
- CAV1 (caveolin 1)
- FLI1 (Fli-1 proto-oncogene, ETS transcription factor)
- BMP2 (bone morphogenetic protein 2)
- GDF9 (growth differentiation factor 9)
- USP6 (ubiquitin specific peptidase 6)
- TBC1D20 (TBC1 domain family member 20)
- ADRB2 (adrenoceptor beta 2)
- EDN1 (endothelin 1)
- GJD2 (gap junction protein delta 2)
- TBC1D4 (TBC1 domain family member 4)
- DSP (desmoplakin)
- P2RY2 (purinergic receptor P2Y2)
- RHOA (ras homolog family member A)
- CTNND1 (catenin delta 1)
- RASA1 (RAS p21 protein activator 1)
- FLCN (folliculin)
- EIF5 (eukaryotic translation initiation factor 5)
- ADAP1 (ArfGAP with dual PH domains 1)
- ATM (ATM serine/threonine kinase)
- MAPK7 (mitogen-activated protein kinase 7)
- DLC1 (DLC1 Rho GTPase activating protein)
- ACAP2 (ArfGAP with coiled-coil, ankyrin repeat and PH domains 2)
- VAC14 (VAC14 component of PIKFYVE complex)
- ELMOD2 (ELMO domain containing 2)
- ARHGAP33 (Rho GTPase activating protein 33)
- SGSM1 (small G protein signaling modulator 1)
- PARP1 (poly(ADP-ribose) polymerase 1)
- CHN2 (chimerin 2)
- CD82 (CD82 molecule)
- ARFGAP1 (ARF GTPase activating protein 1)
- BMP15 (bone morphogenetic protein 15)
- EGFR (epidermal growth factor receptor)
- TBC1D1 (TBC1 domain family member 1)
- FEN1 (flap structure-specific endonuclease 1)
- ABCA4 (ATP binding cassette subfamily A member 4)
- RASA2 (RAS p21 protein activator 2)
- EGF (epidermal growth factor)
- RASA4 (RAS p21 protein activator 4)
- APTX (aprataxin)
- PITX2 (paired like homeodomain 2)
- STARD13 (StAR related lipid transfer domain containing 13)
- ELMOD1 (ELMO domain containing 1)
- ZEB1 (zinc finger E-box binding homeobox 1)
- BMP4 (bone morphogenetic protein 4)
- GJB1 (gap junction protein beta 1)
- MAPRE1 (microtubule associated protein RP/EB family member 1)
- ARHGAP26 (Rho GTPase activating protein 26)
- GJB2 (gap junction protein beta 2)
- ECE1 (endothelin converting enzyme 1)
- POLB (DNA polymerase beta)
- TNF (tumor necrosis factor)
- MIR494 (microRNA 494)
- TBC1D2 (TBC1 domain family member 2)
- SIGMAR1 (sigma receptor chaperone 1)
- PLD2 (phospholipase D2)
- RAB9A (RAB9A, member RAS oncogene family)
- CDH5 (cadherin 5)
- RAB11A (RAB11A, member RAS oncogene family)
- GJA4 (gap junction protein alpha 4)
- GJB3 (gap junction protein beta 3)
- RRAS (RAS related)
- GJA3 (gap junction protein alpha 3)
- TSC2 (TSC complex subunit 2)
- GJA8 (gap junction protein alpha 8)
- POR (cytochrome p450 oxidoreductase)
- RHOQ (ras homolog family member Q)
- RACGAP1 (Rac GTPase activating protein 1)
- ARHGAP8 (Rho GTPase activating protein 8)
- GJC1 (gap junction protein gamma 1)
- GDF5 (growth differentiation factor 5)
- RRAGD (Ras related GTP binding D)
- TJP2 (tight junction protein 2)
- APP (amyloid beta precursor protein)
- RASA3 (RAS p21 protein activator 3)
- ENPEP (glutamyl aminopeptidase)
- RASAL1 (RAS protein activator like 1)
- DPYSL2 (dihydropyrimidinase like 2)
- STAMBP (STAM binding protein)
- RAP1A (RAP1A, member of RAS oncogene family)
- POLL (DNA polymerase lambda)
- ASAP1 (ArfGAP with SH3 domain, ankyrin repeat and PH domain 1)
- ESR1 (estrogen receptor 1)
- TLR2 (toll like receptor 2)
- TBC1D10A (TBC1 domain family member 10A)
- GIT2 (GIT ArfGAP 2)
- TGFB1 (transforming growth factor beta 1)
- TSC1 (TSC complex subunit 1)
- BMP7 (bone morphogenetic protein 7)
- PANX1 (pannexin 1)
- PRMT5 (protein arginine methyltransferase 5)
- SERPINE1 (serpin family E member 1)
- FYN (FYN proto-oncogene, Src family tyrosine kinase)
- ARRB2 (arrestin beta 2)
- CXCL8 (C-X-C motif chemokine ligand 8)
- TBC1D14 (TBC1 domain family member 14)
- RAP1GAP (RAP1 GTPase activating protein)
- RRAGC (Ras related GTP binding C)
- DNM1 (dynamin 1)
- RAB36 (RAB36, member RAS oncogene family)
- XRCC1 (X-ray repair cross complementing 1)
- HMGB1 (high mobility group box 1)
- AGER (advanced glycosylation end-product specific receptor)
- ARHGAP1 (Rho GTPase activating protein 1)
- IGF1 (insulin like growth factor 1)
- GNA13 (G protein subunit alpha 13)
- GJA1 (gap junction protein alpha 1)
- GJA5 (gap junction protein alpha 5)
- RAB27A (RAB27A, member RAS oncogene family)
- SH3GL1 (SH3 domain containing GRB2 like 1, endophilin A2)
- SRGAP1 (SLIT-ROBO Rho GTPase activating protein 1)
- SAR1A (secretion associated Ras related GTPase 1A)
- INSR (insulin receptor)
- GJB6 (gap junction protein beta 6)
- TJP1 (tight junction protein 1)
- PLXNB1 (plexin B1)
- CHGA (chromogranin A)
- MIR17 (microRNA 17)
- PRKCA (protein kinase C alpha)
- RAP2A (RAP2A, member of RAS oncogene family)
- HVCN1 (hydrogen voltage gated channel 1)
- ELMOD3 (ELMO domain containing 3)
- POLK (DNA polymerase kappa)
- ACAP1 (ArfGAP with coiled-coil, ankyrin repeat and PH domains 1)
- RP2 (RP2 activator of ARL3 GTPase)
- P2RX7 (purinergic receptor P2X 7)
- RGS7 (regulator of G protein signaling 7)
- DCLRE1C (DNA cross-link repair 1C)
- ARHGAP35 (Rho GTPase activating protein 35)
- NHEJ1 (non-homologous end joining factor 1)
- ARHGEF12 (Rho guanine nucleotide exchange factor 12)
- OGG1 (8-oxoguanine DNA glycosylase)
- LCK (LCK proto-oncogene, Src family tyrosine kinase)
- RGS9 (regulator of G protein signaling 9)
- RAB1A (RAB1A, member RAS oncogene family)
- RGS6 (regulator of G protein signaling 6)
- PLD1 (phospholipase D1)
- GJC3 (gap junction protein gamma 3)
- CFTR (CF transmembrane conductance regulator)
- GJD3 (gap junction protein delta 3)
- RAC1 (Rac family small GTPase 1)
- APEX1 (apurinic/apyrimidinic endodeoxyribonuclease 1)
- GJC2 (gap junction protein gamma 2)
